TNIK (Homo sapiens): relations recorded in curated interaction databases

TNIK interacts with ACAT1 (IntAct) [PMID 17353931]; ACAT2 (IntAct) [PMID 17353931]; ACP1 (IntAct) [PMID 17353931]; ACTG1 (IntAct/BioGRID) [PMID 17043677, 31413325]; ACTR2 (IntAct) [PMID 17353931]; AGTPBP1 (IntAct/BioGRID) [PMID 17043677, 31413325]; AKAP9 (IntAct/BioGRID) [PMID 17043677, 31413325]; ANK2 (IntAct/BioGRID) [PMID 17043677, 31413325]; ANK3 (IntAct) [PMID 31413325]; ANKRD17 (IntAct) [PMID 31413325]; ANKRD36B (IntAct) [PMID 31413325]; ANKRD50 (BioGRID) [PMID 32640226]; ANXA2 (IntAct) [PMID 17353931]; ARF6 (BioGRID) [PMID 34079125]; ASPSCR1 (IntAct) [PMID 31413325]; ATRX (IntAct) [PMID 31413325]; BAG2 (BioGRID) [PMID 33961781]; BCAP31 (IntAct) [PMID 17353931]; BECN1 (IntAct) [PMID 31413325]; BEND3 (BioGRID) [PMID 32640226, 33961781]; BEX1 (BioGRID) [PMID 33961781]; BEX3 (IntAct) [PMID 31413325]; BICD1 (BioGRID) [PMID 28718761]; BICD2 (BioGRID) [PMID 28718761]; BMI1 (IntAct) [PMID 34316702].
TNIK interacts with BORCS5 (IntAct) [PMID 31413325]; BRCC3 (IntAct) [PMID 31413325]; BUB3 (IntAct) [PMID 17353931]; C11orf52 (BioGRID) [PMID 34079125]; C1orf35 (IntAct/BioGRID) [PMID 32707033]; CACYBP (IntAct) [PMID 17353931]; CALCOCO2 (IntAct/BioGRID) [PMID 31413325, 32707033]; CALM2 (IntAct) [PMID 17353931]; CAV1 (BioGRID) [PMID 34079125]; CAVIN1 (IntAct/BioGRID) [PMID 32707033]; CBR1 (IntAct) [PMID 17353931]; CCDC92 (IntAct/BioGRID) [PMID 32707033]; CCL3 (BioGRID) [PMID 33961781]; CDC5L (IntAct/BioGRID) [PMID 32707033]; CENPJ (IntAct) [PMID 31413325]; CEP350 (IntAct) [PMID 31413325]; CEP43 (IntAct/BioGRID) [PMID 32707033]; CEP63 (BioGRID) [PMID 24613305]; CFTR (IntAct) [PMID 36012204]; CLU (IntAct/BioGRID) [PMID 17043677, 31413325]; CMPK1 (IntAct) [PMID 17353931]; CNKSR2 (IntAct/BioGRID) [PMID 17043677, 31413325]; CNPY2 (IntAct) [PMID 17353931]; COPB2 (IntAct) [PMID 17353931]; CPEB3 (IntAct) [PMID 31413325].
TNIK interacts with CPVL (IntAct/BioGRID) [PMID 32707033]; CRBN (IntAct) [PMID 31413325]; CTNNA1 (BioGRID) [PMID 34079125]; CTNNB1 (IntAct) [PMID 19816403]; CTTNBP2 (IntAct/BioGRID) [PMID 32707033]; CTTNBP2NL (IntAct/BioGRID) [PMID 32640226, 32707033]; CXADR (BioGRID) [PMID 34079125]; CYCS (IntAct) [PMID 17353931]; DCTN1 (IntAct) [PMID 31413325]; DCTN2 (IntAct/BioGRID) [PMID 32707033]; DDX5 (IntAct) [PMID 31413325]; DHCR7 (IntAct) [PMID 17353931]; DHX16 (IntAct) [PMID 31413325]; DISC1 (IntAct/BioGRID) [PMID 17043677, 29961565, 31413325, 32707033]; DNAJC2 (BioGRID) [PMID 33957083]; DPYSL2 (IntAct/BioGRID) [PMID 17043677, 31413325]; DPYSL3 (IntAct/BioGRID) [PMID 17043677, 31413325]; DST (IntAct/BioGRID) [PMID 17043677, 31413325]; DSTN (IntAct) [PMID 17353931]; DTNA (IntAct) [PMID 31413325]; DYNC1H1 (IntAct/BioGRID) [PMID 17043677, 31413325]; DYNC1LI2 (BioGRID) [PMID 28718761]; DZIP3 (IntAct) [PMID 31413325]; ECHS1 (IntAct) [PMID 17353931]; EDEM3 (IntAct) [PMID 31413325].
TNIK interacts with EGFR (IntAct/BioGRID) [PMID 28065597, 35384245]; EIF3H (IntAct) [PMID 17353931]; EIF3M (IntAct) [PMID 17353931]; EMC1 (IntAct) [PMID 17353931]; EPHA5 (IntAct/BioGRID) [PMID 35384245]; EPHA7 (IntAct/BioGRID) [PMID 35384245]; EPHB2 (IntAct/BioGRID) [PMID 35384245]; ERO1A (IntAct/BioGRID) [PMID 30021884]; EZR (IntAct/BioGRID) [PMID 29568061]; FGFR1 (IntAct/BioGRID) [PMID 35384245]; FGFR1OP2 (IntAct/BioGRID) [PMID 32640226, 32707033]; FGFR4 (IntAct/BioGRID) [PMID 35384245]; FKBP15 (IntAct/BioGRID) [PMID 32707033]; FKBP3 (IntAct) [PMID 17353931]; FNTA (BioGRID) [PMID 32640226]; FRY (IntAct) [PMID 31413325]; FSCN1 (IntAct) [PMID 17353931]; GALNT13 (IntAct/BioGRID) [PMID 32707033]; GATM (IntAct) [PMID 31413325]; GJA1 (BioGRID) [PMID 34079125]; GLCE (IntAct) [PMID 31413325]; GLRX3 (IntAct) [PMID 17353931]; GOLGA4 (IntAct/BioGRID) [PMID 17043677, 31413325]; GOT1 (IntAct) [PMID 17353931]; GOT2 (IntAct) [PMID 17353931].
TNIK interacts with GSE1 (IntAct/BioGRID) [PMID 17043677, 31413325]; GSK3A (BioGRID) [PMID 36779422]; GSK3B (BioGRID) [PMID 36779422]; GSN (HPRD) [PMID 10521462]; GTPBP1 (BioGRID) [PMID 29395067]; HARS1 (IntAct/BioGRID) [PMID 17043677, 31413325]; HDLBP (BioGRID) [PMID 36244648]; HNRNPA3 (IntAct) [PMID 17353931]; HNRNPF (IntAct) [PMID 31413325]; HOMER1 (IntAct/BioGRID) [PMID 32707033]; HOOK1 (BioGRID) [PMID 28718761]; HRAS (BioGRID) [PMID 30442766]; HSPA12B (BioGRID) [PMID 33957083]; HSPA1A (BioGRID) [PMID 33961781]; HSPA1B (BioGRID) [PMID 33961781]; HSPA7 (BioGRID) [PMID 33961781]; IKBKB (IntAct/DIP/BioGRID) [PMID 22904686]; IL20RA (IntAct/BioGRID) [PMID 28514442, 33961781]; IMPDH2 (IntAct) [PMID 17353931]; INSYN1 (BioGRID) [PMID 33961781]; INTS10 (BioGRID) [PMID 32640226]; INTS13 (BioGRID) [PMID 32640226]; INTS14 (BioGRID) [PMID 32640226]; KANSL2 (IntAct) [PMID 31413325]; KBTBD7 (IntAct/BioGRID) [PMID 28514442, 33961781].
TNIK interacts with KCNE3 (BioGRID) [PMID 33961781]; KCNK3 (IntAct) [PMID 36012204]; KDM4A (IntAct) [PMID 31413325]; KIF1A (IntAct) [PMID 31413325]; KIF5C (IntAct) [PMID 31413325]; KIF7 (IntAct/BioGRID) [PMID 32707033]; KRAS (BioGRID) [PMID 30442766, 34079125]; KXD1 (BioGRID) [PMID 33961781]; LAMP1 (IntAct/BioGRID) [PMID 29568061, 34079125]; LAMTOR1 (BioGRID) [PMID 34079125]; LONP1 (IntAct/BioGRID) [PMID 32707033]; LRCH1 (IntAct) [PMID 31413325]; LRRC59 (IntAct) [PMID 17353931]; LTBR (IntAct/BioGRID) [PMID 26186194, 28514442, 33961781]; LUZP2 (IntAct) [PMID 31413325]; LYAR (IntAct) [PMID 17353931]; LYN (BioGRID) [PMID 34079125]; MACF1 (IntAct/BioGRID) [PMID 17043677, 31413325]; MAP3K7 (IntAct/DIP/BioGRID) [PMID 22904686]; MAP4K4 (BioGRID) [PMID 32640226]; MAPK1 (IntAct) [PMID 17353931]; MAPK1IP1L (IntAct/BioGRID) [PMID 32707033]; MAPT (IntAct) [PMID 35063084]; MINK1 (IntAct/BioGRID) [PMID 32707033, 33961781]; MOB4 (IntAct/BioGRID) [PMID 32640226, 32707033].
TNIK interacts with MRPL14 (IntAct) [PMID 17353931]; MRPS11 (IntAct/BioGRID) [PMID 28514442]; MRPS16 (IntAct) [PMID 17353931]; MTCL3 (IntAct) [PMID 31413325]; MTHFD1 (IntAct) [PMID 17353931]; MVP (BioGRID) [PMID 32640226]; MYL12A (IntAct) [PMID 17353931]; MYT1L (IntAct) [PMID 17043677, 31413325]; NAA15 (IntAct) [PMID 17353931]; NAA40 (BioGRID) [PMID 33916271]; NANS (IntAct) [PMID 17353931]; NCK1 (IntAct/BioGRID/HPRD) [PMID 10521462, 17474147, 32640226, 33961781]; NCK2 (IntAct/BioGRID) [PMID 26186194, 28514442, 32640226, 33961781]; NCOA1 (IntAct) [PMID 31413325]; NCOR1 (IntAct) [PMID 31413325]; NCOR2 (IntAct/BioGRID) [PMID 17043677, 31413325]; NDE1 (IntAct/BioGRID) [PMID 32707033]; NDEL1 (IntAct/BioGRID) [PMID 32707033]; NDUFS1 (IntAct) [PMID 31413325]; NEDD4 (BioGRID) [PMID 20159449, 28405688]; NEFL (IntAct) [PMID 31413325]; NEFM (IntAct/BioGRID) [PMID 17043677, 31413325]; NEUROD6 (IntAct) [PMID 31413325]; NINL (IntAct) [PMID 31413325]; NRAS (BioGRID) [PMID 30442766, 30639242].
TNIK interacts with NTRK3 (IntAct/BioGRID) [PMID 35384245]; NUDC (IntAct) [PMID 17353931]; NUP98 (IntAct) [PMID 31413325]; OCLN (BioGRID) [PMID 34079125]; OTUB1 (IntAct) [PMID 17353931]; PAFAH1B1 (IntAct/BioGRID) [PMID 17043677, 31413325]; PCBP1 (IntAct) [PMID 17353931]; PCBP3 (IntAct) [PMID 17353931]; PCLO (IntAct) [PMID 31413325]; PCM1 (IntAct/BioGRID) [PMID 32707033]; PCMT1 (IntAct) [PMID 17353931]; PDCD5 (IntAct) [PMID 17353931]; PDE4DIP (IntAct/BioGRID) [PMID 17043677, 31413325]; PLCD3 (BioGRID) [PMID 33961781]; PLCL2 (IntAct) [PMID 31413325]; PLEKHA4 (BioGRID) [PMID 31091453]; PPIH (IntAct) [PMID 17353931]; PPM1E (IntAct/BioGRID) [PMID 17043677, 31413325]; PPP1R13B (IntAct/BioGRID) [PMID 17043677, 31413325]; PPP2R1A (IntAct) [PMID 17353931]; PRKACA (BioGRID) [PMID 33957083]; PRKG1 (IntAct/BioGRID) [PMID 32707033]; PRMT1 (IntAct) [PMID 17353931]; PRPSAP1 (IntAct) [PMID 17353931]; PSAT1 (IntAct) [PMID 17353931].
TNIK interacts with PSMA1 (IntAct) [PMID 17353931]; PSMA2 (IntAct) [PMID 17353931]; PSMC1 (IntAct) [PMID 17353931]; PSMC2 (IntAct) [PMID 31413325]; PSMD1 (IntAct) [PMID 17353931]; PSMD13 (IntAct) [PMID 17353931]; PSMD6 (IntAct) [PMID 17353931]; PTPN11 (IntAct) [PMID 31413325]; RAF1 (BioGRID) [PMID 36244648]; RANBP1 (IntAct) [PMID 17353931]; RANBP9 (IntAct/BioGRID) [PMID 32707033]; RAP2A (BioGRID/HPRD) [PMID 15342639, 33961781]; RCC1 (IntAct) [PMID 17353931]; RCC2 (IntAct) [PMID 17353931]; RET (BioGRID) [PMID 32707033]; RHOB (BioGRID) [PMID 34079125]; RIGI (BioGRID) [PMID 32513696]; ROR2 (IntAct/BioGRID) [PMID 35384245]; RPN2 (IntAct) [PMID 17353931]; RPS14 (IntAct) [PMID 17353931]; RRM1 (IntAct) [PMID 17353931]; RUVBL2 (IntAct) [PMID 17353931]; SARS1 (IntAct) [PMID 17353931]; SEPTIN4 (IntAct) [PMID 17353931]; SET (IntAct) [PMID 17353931].
TNIK interacts with SF3B6 (IntAct) [PMID 17353931]; SFN (IntAct/BioGRID) [PMID 32707033]; SHTN1 (IntAct) [PMID 31413325]; SIKE1 (IntAct/BioGRID) [PMID 32640226, 32707033]; SIRT1 (IntAct) [PMID 31413325]; SLMAP (BioGRID) [PMID 32640226]; SMARCE1 (IntAct/BioGRID) [PMID 17043677, 31413325]; SMC6 (IntAct) [PMID 31413325]; SMCHD1 (IntAct) [PMID 31413325]; SMURF1 (BioGRID) [PMID 20804422]; SNAPC4 (IntAct) [PMID 31413325]; SNCA (BioGRID) [PMID 36634849]; SNRPB2 (IntAct) [PMID 17353931]; SNX6 (IntAct/BioGRID) [PMID 17043677, 31413325]; SNX7 (IntAct) [PMID 31413325]; SOD2 (IntAct) [PMID 17353931]; SON (IntAct) [PMID 31413325]; SORD (IntAct) [PMID 17353931]; SOS1 (BioGRID) [PMID 17043677]; SPCS3 (BioGRID) [PMID 33961781]; SPTBN1 (IntAct/BioGRID) [PMID 17043677, 31413325]; SRGAP3 (IntAct/BioGRID) [PMID 17043677, 31413325]; STAT2 (IntAct) [PMID 31413325]; STK26 (IntAct/DIP) [PMID 22797597]; STRADB (IntAct) [PMID 31413325].
TNIK interacts with STRAP (IntAct) [PMID 17353931]; STRIP1 (IntAct/BioGRID) [PMID 32640226, 32707033]; STRN (IntAct/BioGRID) [PMID 32640226, 32707033]; STRN3 (IntAct/BioGRID) [PMID 32640226, 32707033]; STRN4 (IntAct/BioGRID) [PMID 32640226, 32707033]; STYK1 (IntAct/BioGRID) [PMID 35384245]; SUPT5H (IntAct) [PMID 31413325]; SYNE1 (IntAct/BioGRID) [PMID 17043677, 31413325]; SYNE2 (IntAct/BioGRID) [PMID 17043677, 31413325]; TAB2 (IntAct/DIP/BioGRID) [PMID 22904686]; TANC2 (IntAct) [PMID 31413325]; TATDN2 (IntAct) [PMID 31413325]; TBCA (IntAct) [PMID 17353931]; TCF7L2 (IntAct) [PMID 19816403]; TEAD3 (IntAct) [PMID 17353931]; TFAM (IntAct) [PMID 17353931]; THAP4 (IntAct) [PMID 31413325]; TIAM2 (IntAct/BioGRID) [PMID 17043677, 31413325]; TMEM17 (IntAct/BioGRID) [PMID 26638075]; TNKS (BioGRID) [PMID 17043677]; TOLLIP (BioGRID) [PMID 33545068]; TP53 (IntAct/BioGRID) [PMID 32707033]; TRAF2 (IntAct/DIP/BioGRID/HPRD) [PMID 10521462, 22904686]; TRAF6 (IntAct/DIP/BioGRID) [PMID 22904686]; TRIM2 (IntAct/BioGRID) [PMID 17043677, 31413325].
TNIK interacts with TRIM27 (IntAct) [PMID 31413325]; TRIM28 (BioGRID) [PMID 29955894]; TRIM67 (BioGRID) [PMID 36215168]; TRMT112 (IntAct) [PMID 17353931]; TUBB2A (BioGRID) [PMID 17043677]; TUBB2B (IntAct) [PMID 31413325]; TYMS (IntAct) [PMID 17353931]; UACA (IntAct) [PMID 31413325]; UBE2A (BioGRID) [PMID 28031328]; UBR5 (IntAct) [PMID 31413325]; UCHL1 (IntAct) [PMID 17353931]; USP24 (IntAct) [PMID 31413325]; USP32 (IntAct) [PMID 31413325]; VIRMA (BioGRID) [PMID 29507755]; WDR26 (IntAct) [PMID 31413325]; WWC1 (IntAct/BioGRID) [PMID 17043677, 31413325]; WWC3 (IntAct) [PMID 31413325]; XPO1 (BioGRID) [PMID 26673895]; YEATS2 (IntAct) [PMID 31413325]; ZFC3H1 (IntAct) [PMID 31413325]; ZNF248 (IntAct) [PMID 31413325].